# aortic valve development

Organism: Bos taurus
Source: Gene Ontology annotations
Aspect: biological process
Evidence codes: IEA electronic annotation

The progression of the aortic valve over time, from its formation to the mature structure.

Genes annotated directly (3):
- BMPR2 (bone morphogenetic protein receptor type 2): involved in, IEA
- TNFRSF1A (TNF receptor superfamily member 1A): involved in, IEA
- TBX20 (T-box transcription factor 20): involved in, IEA

Further genes annotated to more specific terms (19):
ADAMTS19 ADAMTS5 BMP4 EFNA1 ELN EMILIN1 GATA3 GATA4 GATA5 NOTCH1 RB1 RHOA ROBO2 SLIT3 SMAD2 SOX9 TGFB1 TIE1 TWIST1

Identifier: GO:0003176
Parent terms: is a semi-lunar valve development
Child terms with annotated genes: aortic valve morphogenesis (20)
